# Inh L5-6 Sst Pawr (id:335)

Organism: Homo sapiens
Source: Enrichr library HuBMAP ASCT plus B augmented w RNAseq Coexpression
Set type: marker genes of a cell type
Resource: https://hubmapconsortium.github.io/ccf-asct-reporter/

Genes (99):
ABCC9 ADAM32 ADAMTSL3 ADCY2 ARHGEF12 ASB3 ASPA ASTN2 ATXN3 BAZ2B C8orf34 CAPS2 CCDC122 CCDC144A CCDC30 CDH6 CDKL5 CEP126 CFAP69 CHD9 CSMD3 CSPG4P12 CSRNP3 CYP46A1 DNAH7
DNAL1 EFCAB6 EFHC1 EPB41L4A ESRRG FAM135B FAM228B FAM47E FBXL2 FBXO15 FER FGF13 FRK FSIP2 FTO GPR137C GRIN2B INTU KALRN KCNB1 KCNJ6 KCNV1 KIAA1328 KPNA5 LRRTM2
LSAMP MAGI2 MAPK10 MBD5 MGAT4C MIPOL1 MYO9A NAV3 NEDD4 NEGR1 NTRK3 ODF2L OPHN1 ORC4 PBX1 PCDHA4 PDZD2 PEAK1 PHACTR3 PLEKHA5 PREX2 RBMS3 RPAP2 RUFY2 RUNX1T1
RYR3 SCD5 SCN3B SERTAD4BP SHISA9 SHPRH SPATA6L SYT16 TBC1D8B TEX9 TMEM45A TRHDE TRPM3 TTC7B TTLL7 UNC80 USP33 WDPCP WTIP XKR4 ZDHHC15 ZNF280D ZNF471 ZSCAN30
